Organism: Homo sapiens
Source: Enrichr library lncHUB lncRNA Co-Expression
Set type: genes whose expression correlates most with the named gene across public RNA-seq samples
Resource: https://amp.pharm.mssm.edu/lnchub/

Genes (100):
ABHD12, DDOST, ZNF257, NECTIN1, BMP3, DUS1L, ARHGDIA, USF1, SIRT7, CYBC1, CT45A7, CEP131, H2AX, MEGF6, AMY1A, TCAF2C, OR4N4, ANKRD65, CCDC137, MAGEA2B, CARD11, STT3A, TMEM191C, SORL1, TMEM218,
EVX1, PIWIL3, HS3ST6, COX7B2, VGLL1, FAM47A, HGS, MAGEA2, DAPK1, C1orf159, HYOU1, ZNF440, F11R, PKD1L1, DDIAS, ATP6V1E2, ANKK1, GPR151, HIC2, VSIG2, GPS1, RFNG, CT45A2, SSH3, ACSM6,
TOP3B, NECTIN4, AMY1C, UPK2, ZNF606, KLHL17, CT45A5, DDX53, CT45A9, TPTE, OR2AT4, CSAG1, PLB1, CT45A6, TRIM24, ANKRD62, TCAF2, B4GALT3, AMY1B, FAM218A, CT45A3, SRSF9, P4HB, CBX8, AVP,
DEDD, FAAP100, NPLOC4, EHD4, SPINT1, CENPX, FSIP2, DHRS2, EPHA1, GAA, PCP4L1, BCAT2, ATF7IP2, PPIL2, OXLD1, CT45A8, HES4, AGPAT2, CT45A1, OR8G5, RIMBP3C, TEPSIN, TBX2, TMEM191B, ZNF726

Set: LINC02045
